IL6R (Homo sapiens): relations recorded in MSigDB transcription factor motif sets

IL6R has its expression controlled by ALX4; MEF2A; TCF3.